# nervous system process

Organism: Homo sapiens
Source: miEAA, miRPathDB GO Biological process mature

microRNAs (5):
hsa-miR-335-5p, hsa-miR-451a, hsa-miR-4638-3p, hsa-miR-199a-5p, hsa-miR-630
